TBX10 (T-box transcription factor 10)
Homo sapiens, ChEA3 tissue library, breast

Content: genes co-expressed with the factor in samples of this tissue

Co-expressed genes (300):
AC007064.25, CNN2P8, RP11-497J7.2, KCNH7, OR7D1P, AKAIN1, RP11-61D1.2, KRTAP1-4, MTCYBP27, RPL23AP84, TEP1, SHC1P2, FKBP4P1, IGHV3OR16-15, IQSEC3P1, RP11-270B14.1, MEP1B, RP11-168P6.2, RP11-700E23.3, GDPD3, RP11-366M4.12, RP11-613M10.9, RPL19P1, ZFYVE19, GRM8,
GAPDHP57, RP11-140I16.2, CTD-2151A2.2, OR4U1P, PCNPP2, ELK1P1, AIFM1P1, RP11-208C17.4, RBPJP7, CASP1P1, TSEN15P1, VN1R6P, CTBP2P5, HNRNPKP3, RP11-552J9.6, RP11-172C16.5, ANKMY1, LRP4, UBE2DNL, RP11-235D19.2, POLR3GP1, FAM43B, USP17L19, STATH, RPS27P1,
SGF29, AC073464.4, RP13-177J6.1, RP13-177J6.2, SNRPCP6, AC004019.10, AC074367.1, OR2W6P, RP11-548K12.9, RPL26P3, GRK7, OR8B10P, RP11-544A12.5, DRP2, RP11-263I1.1, RP11-81A1.3, SAXO5, MTND4P19, SPATA31A5, RPL7P14, OR8B3, MPST, RP11-323I15.3, SPHAR, MTCYBP15,
UBE3D, BRDTP1, RP4-533D7.3, EVPLL, RP11-170L3.6, OR7E145P, CROCCP5, CLRN1, CUL4AP1, IZUMO3, CDCA4P3, PIGFP3, RP11-434D2.11, OR5B1P, TSBP1, RP11-34H11.6, OFD1P6Y, DMRTC2, MTND6P7, RP11-134G8.2, RP11-507F16.1, AC084121.17, RP11-375A20.1, RP11-359H3.4, RP11-638I8.1,
USP41P, TBC1D3P4, RP11-235E17.5, AC004911.2, RPS3AP39, CTC-559E9.12, WDR70, CORO2B, H3P44, SLC13A2, RBPJP2, RP11-652G5.1, CNN2P6, TBC1D3P3, RPL7P53, TRIM51HP, YBX1P8, RP11-40G16.1, MYO1A, OR5B15P, RP11-174O3.4, TRBV6-8, RP11-498D10.8, LYZL4, DCLK3,
RWDD2A, SEC14L4, TPMT, OR2B8, RP11-84O12.2, HMGB1P11, RP11-1348G14.7, CARINH, IKZF4, ITGAD, SLC10A3, ZNF800, RPL23AP45, CMA1, PRM1, IAPP, NTF6A, GGT1, DUSP5P1, AK3P4, CH17-38B12.4, KRTAP3-2, ASS1P5, RP11-157G21.2, DIRAS2,
RP4-604G5.3, BPIFA3, GAGE12C, GAGE12D, C19orf81, RBPJP6, RP13-383K5.4, TAGLN2, RP11-101E19.8, CTD-2014N11.2, ERN1, RP11-15H7.2, GXYLT1P5, CTD-2089O24.2, GATM, AC023283.1, RP4-791K14.2, RP11-159H22.1, PCCA, CYP4F60P, ABC7-42404400C24.1, TP53INP2, ZNF285CP, MUC6, RP11-310N16.1,
ZMYND19P1, SERHL2, RPS7P5, FHL5, RP11-702C7.1, TSPAN16, LRRC75B, MINDY2, RP11-305L7.5, RP11-665E10.1, MAPK6P4, RFT1, RPL3P2, NEDD9, OR9A3P, OR8B2, MTND6P15, AC074019.2, RP1-76C18.1, PACRG, MORF4L1P5, RDM1, CTC-505O3.1, UGT2B11, FA2H,
BCRP6, RP11-562A8.1, NDUFAF4P3, MIOX, FRRS1L, RP11-158O16.1, PRAC2, UGT2B25P, CTNNA1P1, PGBD4P4, ALG3P1, PRR14, HSPA8P16, NFS1, RPL7P16, DEFB129, IGKV2-26, AP000347.4, SALL4P7, SRSF9P1, PPBPP1, CTB-162E12.1, RP11-564C4.4, RARRES2P6, KCTD15,
NDUFS6P1, AP000593.6, RP13-60P5.2, HNRNPA1P42, EIF5AP2, GAPDHP56, MTCO1P44, RP11-414H17.2, PBOV1, TERB1, COX6CP5, AC138517.5, RP3-435K13.1, IGKV3-25, VN1R11P, RAX, RP11-325K19.6, RP13-238N7.2, RP11-281B1.2, CD33, ZNF852, CTD-2319I12.3, HSPD1P15, RPL7AP69, TPI1P1,
MTND2P19, SIX6, RP11-565H13.3, CR1, RP11-111E14.2, RPA2P1, RP11-108N13.1, MTND1P27, COX6CP1, POM121L12, MAS1LP2, RP11-666A20.3, OR4A48P, PRAMEF2, CFAP20DC, OR5B21, UBALD2, DEFB125, RP11-40B20.1, AC007041.2, H1-9P, RP11-511B7.1, NELL1, BUD31P2, RP3-445O10.1,
RP13-672B3.2, FAIM2, RP11-241M13.2, DBIP1, RP1-232L24.1, DUSP29, OCM, RP11-641C17.3, SGO1P2, RP11-434D2.8, RP11-638L3.2, RP11-432N13.2, LIPI, RPL7P48, RP11-163O19.3, NECAP1P1, PSMD7P1, AL121657.4, CRTC1, CTB-78O21.1, RP11-434D2.10, IFNA22P, CLCN2, OR52X1P, GUSBP10
